Module: Hox cluster VI (M107)
Species: Homo sapiens
Database: Blood transcription modules (Li and others, 2014)

Genes (11):
HOXA3 HOXB3 SKIDA1 HOXB9 HOXB2 HOXA6 HOXB6 HOXA9 HOXA4 HOXA10 HOXA2
